Gene set: 2-hydroxyamino-1-methyl-6-phenylimidazo(4,5-b)pyridine
Species: Homo sapiens
Database: Harmonizome dataset CTD Gene-Chemical Interactions
Link: http://ctdbase.org/detail.go?type=chem&acc=C060533
Set type: chemical
Association: gene-chemical associations by manual literature curation
Measurement: association by literature curation

Genes (27):
ABCG2 CYP1A1 CYP1A2 CYP1B1 CYP2C19 ESR1 GSTA1 GSTA3 GSTA4 GSTM1 GSTP1 NAT1 NAT2 PDIA3 RAB7A RPS7 SAR1A SULT1A1 UGT1A UGT1A1 UGT1A10 UGT1A3 UGT1A4 UGT1A7 UGT1A8
UGT1A9 UGT2B10
